Disease: REM sleep behavior disorder
Species: Xenopus tropicalis
Database: Alliance of Genome Resources disease annotations
Description: A sleep disorder that involves abnormal behavior including the acting out of violent or dramatic dreams during the sleep phase with rapid eye movement.
Identifier: DOID:9091
Synonyms: rapid eye movement sleep behavior disorder; Rapid eye movement sleep behaviour disorder; REM Behavior Disorder; REM behavior disorders; REM sleep behaviour disorder
Parent terms: is a REM Sleep Parasomnias
Evidence codes: IEA electronic annotation

Associated genes (2):
- snca (synuclein alpha): implicated via orthology, IEA based on SNCA (Hsa)
- glra1 (glycine receptor alpha 1): implicated via orthology, IEA based on GLRA1 (Hsa)
